descending neuron of the posterior brain DNp02
Drosophila melanogaster, Alliance of Genome Resources curated wild-type expression

Fruitless-expressing descending neuron belonging to the DNp group, having a large cell body posterior to the posterior lateral protocerebrum (Kimura et al., 2008; Matsuo et al., 2016; Namiki et al., 2018). In the brain, its postsynapses are found in the ipsilateral antennal mechanosensory and motor center zones A and B, wedge and the LC4 glomerulus of the posterior ventrolateral protocerebrum (Matsuo et al., 2016). It has presynapses in the gnathal ganglion and saddle (Matsuo et al., 2016). It does not cross the midline and descends on the ipsilateral side of the cervical connective (Namiki et al., 2018). In the VNC it follows the ventral medial tract of the ventral cervical fascicle and innervates the intermediate and lower tectulum, and the T2 leg neuropil (Namiki et al., 2018). It receives looming stimulus input from anterior LC4 neurons and its activity results in a backwards leaning posture and backwards takeoff (Dombrovski et al., 2023). There is one of these cells per hemisphere (Matsuo et al., 2016; Namiki et al., 2018) and it is cholinergic (Cheong et al., 2024).

Identifier: FBbt:00047635
Synonyms: AMMC-P3b; antennal mechanosensory and motor center AMMC P3b neuron; DNlt003; DNp02
Parent terms: is a supraesophageal ganglion neuron; is a fruitless expressing neuron; is a descending neuron of the posterior brain; is a adult cholinergic neuron; part of adult central nervous system

Genes expressed here (2):
- fru (fruitless): (adult stage, in situ reporter) PMID:26762251
- Tdc2 (Tyrosine decarboxylase 2): (adult stage, in situ reporter) PMID:26762251
